Organism: Homo sapiens
Source: Harmonizome dataset HMDB Metabolites of Enzymes
Set type: metabolite
Association: protein-metabolite associations by manual literature curation
Measurement: association by literature curation

Genes (34):
- APOA1 (apolipoprotein A1)
- APOA4 (apolipoprotein A4)
- APOA5 (apolipoprotein A5)
- APOB (apolipoprotein B)
- APOC3 (apolipoprotein C3)
- APOE (apolipoprotein E)
- CD36 (CD36 molecule (CD36 blood group))
- CEL (carboxyl ester lipase)
- CES1 (carboxylesterase 1)
- CETP (cholesteryl ester transfer protein)
- CPT1A (carnitine palmitoyltransferase 1A)
- CPT1B (carnitine palmitoyltransferase 1B)
- CPT2 (carnitine palmitoyltransferase 2)
- DGAT1 (diacylglycerol O-acyltransferase 1)
- DGAT2 (diacylglycerol O-acyltransferase 2)
- LIPA (lipase A, lysosomal acid type)
- LIPC (lipase C, hepatic type)
- LIPE (lipase E, hormone sensitive type)
- LIPF (lipase F, gastric type)
- LIPG (lipase G, endothelial type)
- LPL (lipoprotein lipase)
- MGLL (monoglyceride lipase)
- MOGAT1 (monoacylglycerol O-acyltransferase 1)
- MOGAT2 (monoacylglycerol O-acyltransferase 2)
- MOGAT3 (monoacylglycerol O-acyltransferase 3)
- MTTP (microsomal triglyceride transfer protein)
- P4HB (prolyl 4-hydroxylase subunit beta)
- PLB1 (phospholipase B1)
- PNLIP (pancreatic lipase)
- PNLIPRP1 (pancreatic lipase related protein 1)
- PNLIPRP2 (pancreatic lipase related protein 2 (gene/pseudogene))
- PNPLA3 (patatin like domain 3, 1-acylglycerol-3-phosphate O-acyltransferase)
- PNPLA4 (patatin like domain 4, phospholipase and triacylglycerol lipase)
- SLC27A1 (solute carrier family 27 member 1)

Gene set: TG(20:4(5Z,8Z,11Z,14Z)/20:4(5Z,8Z,11Z,14Z)/18:4(6Z,9Z,12Z,15Z))
Link: http://www.hmdb.ca/metabolites/HMDB54226
